Disease: 3-methylglutaconic aciduria type 8
Species: Xenopus tropicalis
Database: Alliance of Genome Resources disease annotations
Description: A 3-methylglutaconic aciduria that has material basis in homozygous mutation in the HTRA2 gene on chromosome 2p13.1.
Identifier: DOID:0070000
Synonyms: 3-methylglutaconic aciduria type VIII; 3-methylglutaconic aciduria type VIII, MGCA8; MGCA8
Parent terms: is a autosomal recessive disease; is a 3-methylglutaconic aciduria
Evidence codes: IEA electronic annotation

Associated genes (1):
- htra2 (htra serine peptidase 2): implicated via orthology, IEA based on HTRA2 (Hsa)
